Organism: Aspergillus nidulans FGSC A4
Source: Gene Ontology annotations
Aspect: molecular function
Evidence codes: IBA biological aspect of ancestor; IEA electronic annotation

Genes annotated directly (2):
- ANIA_01408 (116 kDa U5 small nuclear ribonucleoprotein component): enables, IBA
- prp8 (U4/U6-U5 snRNP complex subunit PRP8): enables, IEA

GO term: U5 snRNA binding
Binding to a U5 small nuclear RNA (U5 snRNA).
Identifier: GO:0030623
Parent terms: is a snRNA binding
